Compound: DIMETHYLTRYPTAMINE
Species: Homo sapiens
Database: DSigDB
Evidence: PubChem bioassay activity

Targets (2):
- HTR6 (5-hydroxytryptamine receptor 6)
- HTR1D (5-hydroxytryptamine receptor 1D)
